Organism: Homo sapiens
Source: miEAA, miRTarBase mature

microRNAs (26):
hsa-miR-548aj-3p, hsa-miR-532-3p, hsa-miR-3131, hsa-miR-151b, hsa-miR-548j-3p, hsa-miR-548h-3p, hsa-miR-7-5p, hsa-miR-548d-3p, hsa-miR-548aq-3p, hsa-miR-409-3p, hsa-miR-548am-3p, hsa-miR-611, hsa-miR-548ac, hsa-miR-548x-3p, hsa-miR-618, hsa-miR-548bb-3p, hsa-miR-548ah-3p, hsa-miR-33a-3p, hsa-miR-1260b, hsa-miR-8087, hsa-miR-548z, hsa-miR-151a-5p, hsa-miR-548ae-3p, hsa-miR-452-3p, hsa-miR-320a-3p,
hsa-miR-203a-3p

microRNA set: C20orf24
